Gene list: spinal trigeminal tract
Species: Homo sapiens
Database: Harmonizome dataset TISSUES Text-mining Tissue Protein Expression Evidence Scores
Description: Brainstem tract formed by the central processes of first-order, trigeminal ganglion neurons that extends from the caudal medulla to the midpons. This tract conveys nociceptive and thermal information from the face to second-order neurons in the spinal nucleus of the trigeminal complex. (BRENDA Tissue and Enzyme Source Ontology, BTO_0003701)
Set type: tissue
Association: protein-tissue associations from automated text-mining of biomedical literature
Measurement: association by text-mining

Genes (41):
BCS1L TAC1 PTH2R KISS1 REXO2 KISS1R PTH2 GALR3 CALCA GAL LTA4H IGLL5 FOS NPFF RAMP1 GALR2 DLD HTR3A CALB1 S100A6 PENK ADCYAP1 CALCRL TARDBP CPE
NEFM DNTT GJB1 PSENEN PDYN KNG1 SERPINB6 SPTA1 NTS AQP1 GNA15 MARCHF7 GNA11 MAG CRH CARTPT
